# Hepatic Pit cell - Liver

Organism: Homo sapiens
Source: Enrichr library HuBMAP ASCTplusB augmented 2022
Set type: marker genes of a cell type
Resource: https://hubmapconsortium.github.io/ccf-asct-reporter/

Genes (103):
NCF1C, SNX20, CXCR6, CD2, TNFSF8, DNAJB9, MATK, PTGDR, KLRF1, GNLY, TRAF3IP3, PYHIN1, DTX3L, SLAMF1, USO1, ERO1B, ARHGAP9, TRDC, ACAT1, C1RL, THEMIS, CD5, EGFR, RIPK1, MAP4K1,
SLAMF6, PROS1, GZMB, FERMT2, SEL1L, NLRC3, TBX21, TRGC2, SLAMF7, CTSW, IFNAR1, IPCEF1, FCRL3, CCR5, XCR1, TIGIT, CD244, TRBC2, NCF1, GZMM, CD40LG, CD247, PRF1, CD79B, SAMD3,
ZNF831, KLRB1, ARHGEF12, MYLK, GGCX, PTPRCAP, FCRL6, FASLG, GZMH, CYTH4, MPDZ, GIMAP1, CX3CR1, BCL11B, SRD5A1, C11orf21, CD3E, SH2D1A, PPARA, ITGA1, SCML4, CD1C, IL2RB, SIRPG, GZMA,
IL13RA1, TASL, CD8A, IL1R1, ACOX1, CD6, CCL5, CD48, RASAL3, NNT, PARVG, EOMES, CD96, SP140, GBP5, NKG7, TAGAP, LCK, ZAP70, PRKAA1, HLA-DOA, UBASH3A, P2RY10, TRBC1, CST7,
TRAC, NMUR1, GZMK
